Organism: Homo sapiens
Source: Rat Genome Database disease ontology annotations
Evidence codes: IAGP association of genotype and phenotype

Genes annotated directly (2):
- MMUT (methylmalonyl-CoA mutase): IAGP from ClinVar PMID:25741868
- PEX16 (peroxisomal biogenesis factor 16): IAGP from ClinVar; IAGP from OMIM; IAGP from ClinVar PMID:24088041; 1 more

Disease: peroxisome biogenesis disorder 8B
A peroxisomal biogenesis disorder that is characterized by the overlapping phenotypes of neonatal adrenoleukodystrophy and infantile Refsum disease and that has material basis in homozygous mutation in the PEX16 gene on chromosome 11p11.
Identifier: DOID:0081437
Synonyms: PBD8B
Parent terms: is a autosomal recessive disease; is a peroxisomal biogenesis disorder
